# Sinusoidal cell, Liver

Organism: Homo sapiens
Source: CellMarker 2.0
Tissue: Liver
Condition: normal

Marker genes (2):
- CLEC4M (C-type lectin domain family 4 member M): experiment (PMID 33268509)
- ITGB1 (integrin subunit beta 1): experiment (PMID 33268509)

Papers: Transcriptomic profiling across the nonalcoholic fatty liver disease spectrum reveals gene signatures for steatohepatitis and fibrosis. Science translational medicine 2020 (PMID 33268509)
